Organism: Homo sapiens
Source: Enrichr
Each entry lists genes read from a pathway figure of a published paper.

## PMC3275361 F3
Genes: PTH, CAT, WNT3A, LRP6, AXIN2, LRP5, DKK1

## PMC3403008 F3
Genes: PCNA, FAAP20, RAD18, REV1, FAN1

## PMC3403084 F5
Genes: CYLD, TRADD, FADD, TNF, TRAF2, MLKL

## PMC3403107 F8
Genes: BMP4, SFTPC, WNT2B, SOX2, OSR2, NKX2-1, WNT2

## PMC3403522 F2
Genes: EGF, LDHA, VHL, PDK1, MTOR, EGFR

## PMC3403683 F1
Genes: ZAP70, LCK, APC, PALM, FYN, LAT

## PMC3405133 F3
Genes: LEF1, TCF7L2, JUN, TCF7L1, CCND1, MYC, TCF7, FOS

## PMC7093602 F6
Genes: PURB, THRB, KYNU, CTH, AIDA, SDHB

## PMC6410037 F2
Genes: PCNA, CTC1, RAD51, RAD52, TEN1, TERT, STN1, POLD3

## PMC3405855 F5
Genes: EGR1, FAS, FOS, FADD, CP

## PMC3405917 F4
Genes: TGFB1, ZEB1, ZEB2, CDH2, CDH1

## PMC3406244 F3
Genes: SRC, SP1, ELL, MMP2, MMP9, CP, MTOR

## PMC3406594 F8
Genes: MYD88, MAL, TRAF6, IRAK1, TAB3, TNF, TAB2, TLR4

## PMC3407218 F5
Genes: SRC, EGF, CXCL12, CXCR4, EGFR

## PMC3407375 F3
Genes: TGFB1, SMAD3, ZEB1, ZEB2, YBX1, TFE3, USF1, MDM2

## PMC3407377 F1
Genes: SMAD3, SMAD2, SMAD4, SMAD7, SMAD6

## PMC3407377 F3
Genes: TGFB1, ATF2, SMAD3, SMAD2, SMAD4, TAB1

## PMC3407412 F5
Genes: BAD, ILK, PTEN, BRAF, SHE, VASP

## PMC3407651 F2
Genes: RHEB, RPS6, JUNB, MTOR, ALK

## PMC3407651 F3
Genes: SHH, SMO, RPS6, CDC25A, PTEN, MTOR, ALK

## PMC3407815 F1
Genes: CD40, STAT1, IRF8, JAK1, JAK2

## PMC3408825 F1
Genes: IL1B, AIM2, NLRP3, HMGB1, TAMALIN

## PMC3587611 F8
Genes: CTDNEP1, LRP6, LRP5, PGC, DKK1, WNT3

## PMC4999690 F1
Genes: CDK9, STAT3, MMP9, JAK1, JAK2

## PMC3411916 F3
Genes: SOCS3, PTEN, TSC2, TSC1, MTOR

## PMC3412259 F1
Genes: BCR, SYK, CD19, BTK, BLNK, RICTOR, PDK1, MTOR

## PMC3412266 F1
Genes: BCR, RELA, IL4R, TRAF6, STAT6, NFATC1, MALT1

## PMC6070911 F1
Genes: GALT, GAL, ACD, ACE, MMUT

## PMC3412625 F6
Genes: TLR2, IRAK1, MMP9, TLR4, ICAM1

## PMC5665066 F1
Genes: MAVS, TBK1, IRF3, MLKL, TICAM1, TLR3

## PMC3338086 F1
Genes: BCR, RELA, CD40, RHD, RELB

## PMC3413017 F1
Genes: FAS, BAX, ATM, FADD, MDM2

## PMC3413998 F6
Genes: GSK3B, APC, MYC, LRP6, FGF20, LRP5, ANKRD6

## PMC3414384 F1
Genes: HRK, BIK, APAF1, BAD, BAX, FADD, BMF, BID

## PMC3589701 F3
Genes: ERBB4, STAT3, ERBB2, HGF, ERBB3, MET, MTOR, EGFR

## PMC6136429 F3
Genes: CSF1R, RELA, TBK1, IRF3, TRAF3, CGAS, TRAF2, RELB

## PMC3414724 F1
Genes: LYN, BCR, SYK, CD19, PI3, PTEN

## PMC3414724 F4
Genes: BCR, SYK, CD19, PI3, PTEN

## PMC3414739 F2
Genes: RAB23, RAB32, RAB21, RAB24, RAB14, RAB28, RAB18, RAB29

## PMC3414811 F2
Genes: XBP1, BCL2, TRAF2, ATF6, ATF4


Collection: PFOCR Pathways 2023
